# GOBP_RESPONSE_TO_NITROGEN_COMPOUND

Organism: Mus musculus
Source: MSigDB 2026.2.Mm, GO biological process

response to nitrogen compound

Members (1150):
A1bg, Aanat, Abat, Abcc1, Abcc2, Abcc9, Abcg2, Ace, Ache, Acp2, Actb, Actn2, Actr3, Acvr1c, Ada, Adamts13, Adcy5, Adcy6, Adcy8, Adgrf1, Adgrl3, Adipoq, Adipor1, Adipor2, Adora1,
Adora2a, Adora2b, Adra1b, Adra2a, Adrb2, Adrm1, Adss2, Afg3l1, Afg3l2, Agap2, Ager, Agrp, Agt, Agtr1a, Agtr1b, Agtr2, Agtrap, Agxt, Ahcyl1, Ahdc1, Ahr, Ahsg, Akap6, Akap7, Akap9,
Akr1c18, Akt1, Akt2, Akt3, Alad, Alas1, Aldh3a1, Aldob, Alk, Alpl, Amigo1, Ampd1, Ang2, Ankrd26, Anxa5, Anxa7, Apc, Aplp1, Apoa1, Apoa2, Apob, Apoc3, Apoe, Apol6, App,
Appl1, Appl2, Aqp1, Aqp9, Areg, Arhgef2, Arpc2, Arv1, Ascl1, Asic1, Asph, Ass1, Atf1, Atp1a3, Atp2a1, Atp2a2, Atp2b1, Atp2b4, Atp5f1a, Atp5po, Atp6v0a2, Atp6v0b, Atp6v0c, Atp6v0d1, Atp6v0e,
Atp6v1a, Atp6v1c1, Atp6v1d, Atp6v1f, Atp6v1g1, Atp6v1h, Atrx, Bace1, BC004004, Bcar1, Bcar3, Bche, Bcl2l1, Bdnf, Bglap, Bglap2, Bglap3, Birc2, Blm, Bloc1s6, Blvra, Blvrb, Bmp7, Borcs7, Braf,
Brca1, Bsg, Btg1, Btg2, C1qtnf12, C1qtnf9, C2cd5, C5ar1, Cacna1a, Cacna1b, Cacna1s, Cacna2d1, Cacna2d3, Cacnb1, Cacng4, Cacybp, Cad, Calcr, Calm1, Calm2, Calm3, Camk2a, Camp, Capn1, Capn10,
Car2, Car3, Card9, Carm1, Cartpt, Casp1, Casp3, Casp6, Casp7, Casp9, Casq2, Castor1, Castor2, Cat, Cav1, Cav2, Cbs, Ccdc92, Ccdc93, Ccl19, Ccl2, Ccna2, Ccnd3, Ccr7, Cd101,
Cd2ap, Cd36, Cdc6, Cdh1, Cdk1, Cdk2, Cdk5, Cdk5r1, Cdo1, Ceacam1, Ceacam2, Cela2a, Cfl1, Cflar, Cftr, Cgas, Chmp5, Chrm1, Chrm2, Chrm3, Chrm4, Chrm5, Chrna1, Chrna10, Chrna2,
Chrna3, Chrna4, Chrna5, Chrna6, Chrna7, Chrna9, Chrnb1, Chrnb2, Chrnb3, Chrnb4, Chrnd, Chrne, Chrng, Chuk, Cib2, Cited1, Cnga3, Cnr1, Cntnap2, Col1a1, Col3a1, Col6a1, Comt, Cp, Cpe,
Cpeb1, Cpeb2, Cps1, Cpt1a, Cracr2a, Creb1, Crebbp, Crem, Crh, Crhbp, Crhr1, Crhr2, Crk, Crkl, Crls1, Crtc1, Crtc2, Crtc3, Cry1, Cry2, Csk, Csrp3, Ctnna1, Ctnnb1, Ctsd,
Cul3, Cul5, Cul7, Cxcl2, Cxcr4, Cyba, Cybb, Cyc1, Cyfip1, Cyp11a1, Cyp11b2, Cyp27b1, Cyp51, Dag1, Daxx, Dbh, Ddi1, Ddi2, Ddr2, Ddx1, Ddx11, Ddx21, Defb25, Dennd4c, Dgkq,
Dhx15, Dhx36, Dhx9, Diaph1, Dlg4, Dmtn, Dnai1, Dnm2, Dnmt3a, Dntt, Dpep1, Drd1, Drd2, Drd3, Drd4, Drd5, Dtnbp1, Duox1, Duox2, Dusp1, Echdc3, Edn1, Ednra, Ednrb, Eef2,
Eef2k, Egln1, Egr1, Egr2, Ehmt2, Eif2b1, Eif2b2, Eif2b3, Eif2b4, Eif2b5, Eif2s1, Eif4ebp1, Eif4ebp2, Eif6, En1, Enpp1, Ep300, Epg5, Epha4, Ephb2, Epm2aip1, Eprs1, Erbin, Ereg, Erfe,
Errfi1, Esrra, Ext1, Ezh2, Ezr, F7, Fabp1, Fabp3, Fadd, Fam114a1, Fam3a, Fancb, Fbn1, Fbp1, Fbxw8, Fcgr2b, Fdx1, Fer, Ffar3, Fkbp1a, Flna, Folr1, Folr2, Fos, Fosb,
Fosl2, Foxc2, Foxe1, Foxo1, Foxo3, Foxo4, Foxp3, Fpr2, Fpr3, Fut7, Fyn, G6pc1, Gabra1, Gabrb1, Gabrb2, Gabrb3, Gabrg2, Galp, Gata1, Gatm, Gcg, Gcgr, Gck, Gclc, Gclm,
Gdf10, Gdf15, Gfral, Ggh, Gh, Ghr, Ghrhr, Ghsr, Gja1, Gkap1, Gldc, Glp1r, Glp2r, Glud1, Gm11967, Gm13271, Gm13275, Gm13276, Gm13283, Gm45837, Gm527, Gmps, Gna11, Gna14, Gna15,
Gnai1, Gnai2, Gnal, Gnao1, Gnaq, Gnas, Gnb5, Gnrh1, Gnrhr, Golph3, Got1, Gpam, Gpd1, Gper1, Gpihbp1, Gpld1, Gpr173, Gpr21, Gpr82, Gprin3, Gpx1, Grb10, Grb14, Grb2, Gria1,
Gria2, Grin1, Grin2a, Grin2d, Grin3b, Grk2, Grm2, Grm5, Grxcr1, Gsk3a, Gsk3b, Gstm5, Gstm7, Gstp1, Gucy1b1, Gusb, Hadh, Hadha, Hcfc2, Hcn1, Hcn2, Hcn3, Hcn4, Hdac1, Hdac2,
Hdac5, Hdac8, Hdac9, Hes1, Hhex, Hlcs, Hmga1, Hmgcs1, Hmgcs2, Hnf1a, Hnf4a, Hnmt, Hnrnpd, Homer1, Homer2, Hpca, Hprt1, Hras, Hrh1, Hrh3, Hrh4, Hsd11b2, Hsf1, Hsp90aa1, Hsp90b1,
Hspa9, Hspd1, Htr1a, Htr1b, Htr2a, Htr2b, Htr2c, Htr3a, Htr3b, Htr4, Htr6, Htr7, Htt, Icam1, Ide, Ifih1, Ifitm5, Ifna1, Ifna11, Ifna12, Ifna13, Ifna14, Ifna15, Ifna16, Ifna2,
Ifna4, Ifna5, Ifna6, Ifna7, Ifna9, Ifnab, Ifnb1, Ifne, Ifnk, Igf1, Igf1r, Igf2, Igfbp1, Igfbp5, Ikbkb, Il10, Il18, Il1b, Il6, Inava, Inhba, Inhbb, Inpp5k, Inppl1, Ins1,
Ins2, Insig1, Insig2, Insr, Insrr, Iqgap1, Irak1, Irak3, Irf1, Irf3, Irf5, Irs1, Irs2, Irs3, Irs4, Itga2, Itga4, Itgav, Itgb3, Itpr1, Itpr2, Itpr3, Jag1, Jak1, Jak2,
Jak3, Jmjd8, Josd2, Jun, Jund, Jup, Kank1, Kat2b, Kat7, Kbtbd2, Kcnb1, Kcnc1, Kcnc2, Kcne1, Kcnj11, Kcnj8, Kcnq1, Kcnq3, Kdm6a, Khk, Kl, Klf11, Klf15, Klf16, Klf2,
Klf3, Klf4, Klf5, Klhl22, Kynu, Large1, Larp1, Lars1, Lcn2, Ldoc1, Lep, Leprot, Lgmn, Lhcgr, Lipa, Lmbrd1, Lmnb1, Lncbate10, Lonp1, Lpin1, Lpin2, Lpin3, Lpl, Lrp1, Lrp5,
Lrp6, Lrrc25, Lrrk2, Lta4h, Ly6a, Ly6c1, Ly6c2, Ly6e, Ly6f, Ly6g, Ly6g2, Ly6g6d, Ly6g6e, Ly6g6g, Ly6h, Ly6i, Lynx1, Lypd1, Map1b, Map2k1, Map3k5, Map3k7, Mapk1, Mapk14, Mapk3,
Mapk8, Mapkap1, Mapre3, Marcks, Mas1, Mat2a, Mavs, Mbd2, Mbd5, Mc4r, Mdm2, Meak7, Mecp2, Mef2c, Mfn2, Mgarp, Mir143, Mir150, Mir154, Mir208b, Mir22, Mir23a, Mir24-2, Mir27a, Mir301,
Mir3072, Mir369, Mir376a, Mir376b, Mir376c, Mir377, Mir382, Mir409, Mir423, Mir487b, Mir494, Mir495, Mir496a, Mir539, Mir543, Mir544, Mir654, Mir666, Mir667, Mmp19, Mmp2, Mmp9, Mrgpra1, Mrgpra3, Mrgprh,
Mstn, mt-Cytb, mt-Nd6, Mtarc1, Mtarc2, Mtcl2, Mthfr, Mtor, Mtr, Mul1, Mup1, Mup11, Mup2, Mup3, Mup4, Mup5, Myc, Myd88, Myo1c, Myo5a, Mzb1, Nagk, Ncam1, Nck1, Ncl,
Ncoa1, Ncoa2, Ncoa5, Ncstn, Ndel1, Ndufs4, Nedd8, Nefl, Nfe2l2, Nfkb1, Nfkbia, Nfkbiz, Ngfr, Nherf1, Nkx6-1, Nlrp1a, Nlrp3, Nod1, Nod2, Nono, Nos1, Notch1, Npm1, Nppa, Npr2,
Nprl2, Npy1r, Nqo1, Nr1h4, Nr3c2, Nr4a1, Nr4a2, Nr4a3, Nr5a1, Nscme3l, Nsmce3, Nt5e, Nucb2, Nucks1, Nudc, Nup160, Oas1a, Oas1c, Oas1d, Oas1e, Oas1f, Oas1h, Oas3, Oaz1, Obp2a,
Ogt, Opa1, Oprk1, Oprl1, Oprm1, Orai1, Osbpl8, Otc, Otop1, Oxt, Oxtr, P2rx1, P2rx2, P2rx3, P2rx4, P2rx5, P2rx6, P2rx7, P2ry1, P2ry12, P2ry6, Pak1, Palm, Panx1, Parp1,
Pax4, Pck1, Pck2, Pcna, Pcsk9, Pde12, Pde1b, Pde3a, Pde3b, Pde4d, Pdk2, Pdk4, Pdpk1, Pdx1, Pdxp, Peli1, Penk, Per1, Pgr, Phb1, Phex, Phip, Pid1, Pik3c3, Pik3ca,
Pik3cg, Pik3r1, Pik3r2, Pik3r3, Pip4k2a, Pip4k2b, Pip4k2c, Pitx3, Pkd2, Pklr, Pkm, Plcb1, Plcd1, Plcg2, Pld1, Pld2, Pln, Pmaip1, Pnoc, Pnpt1, Pomc, Por, Pou4f2, Ppara, Pparg,
Ppp1r1b, Ppp1r9b, Ppp2r2a, Ppp3ca, Ppp5c, Pqbp1, Prkaa1, Prkaa2, Prkaca, Prkar1a, Prkca, Prkcb, Prkcd, Prkce, Prkcg, Prkci, Prkcq, Prkcz, Prkd1, Prkdc, Prkn, Prlh, Prmt1, Prmt5, Prnp,
Prss2, Psca, Psen1, Ptafr, Ptch1, Pten, Ptger1, Ptk2, Ptpn1, Ptpn11, Ptpn2, Ptpn22, Ptpra, Ptpre, Ptprf, Ptprj, Pxn, Pygm, Rab10, Rab13, Rab31, Rab44, Rab8a, Rac1, Rad51,
Raf1, Ramp3, Ranbp2, Rangap1, Rap1a, Rap1b, Rap1gds1, Rapgef1, Rapgef2, Rapgef3, Rarres2, Rasd1, Rb1, Rbfox2, Rbm4, Rbp4, Rbx1, Recql5, Reg1, Reg2, Reg3a, Reg3b, Reg3g, Rela, Ren1,
Retn, Rftn1, Rftn2, Rgs10, Rgs17, Rgs2, Rgs4, Rgs8, Rgs9, Rhoq, Rigi, Riok3, Ripk2, Rnf4, Rnf7, Rock1, Rock2, Rpe65, Rpl23, Rplp0, Rps6, Rps6kb1, Rps6kb2, Rptor, Rraga,
Rragd, Rrm2b, Rtf2, Ryr1, Ryr2, Ryr3, Samtor, Scap, Scly, Scn11a, Scnn1a, Scnn1b, Scnn1g, Sco1, Sdk1, Selenon, Sell, Serpina11, Serpina12, Serpina1a, Serpina1b, Serpina1c, Serpina1d, Serpina1e, Serpina3c,
Serpina3f, Serpina3g, Serpina3i, Serpina3k, Serpina3m, Serpina3n, Serpina7, Serpinb9d, Serpinb9e, Serpinb9g, Serpinb9h, Sesn1, Sesn2, Sesn3, Setd2, Sgcb, Sgk1, Sh2b2, Shc1, Shmt1, Shoc2, Sigmar1, Sik2, Sin3a, Sirt1,
Sirt6, Six1, Slc18a2, Slc1a1, Slc1a2, Slc1a3, Slc22a4, Slc24a4, Slc25a33, Slc25a39, Slc26a3, Slc26a6, Slc27a1, Slc27a4, Slc2a1, Slc2a4, Slc2a8, Slc30a10, Slc39a14, Slc3a2, Slc6a1, Slc6a3, Slc6a4, Slc7a5, Slc8a1,
Slc8a3, Slc9a1, Slco1b2, Slit2, Slurp2, Smad3, Smarcc1, Smpd1, Snca, Snx5, Snx6, Socs1, Socs2, Socs3, Socs7, Sod1, Sorbs1, Sorbs2, Sorl1, Sort1, Sos1, Sos2, Sox17, Sox9, Sp1,
Spidr, Src, Srd5a2, Srebf1, Srr, Srsf3, Srsf5, Srsf6, Ssh1, St8sia2, Stambpl1, Star, Stat1, Stat2, Stat3, Stat4, Stat5a, Stat5b, Stat6, Stc1, Stc2, Stim1, Sting1, Sts, Stxbp3,
Stxbp4, Syap1, Syk, Taar1, Tacr3, Tat, Tbc1d4, Tcf12, Tdo2, Tgfb1, Tgfbr3, Tgm2, Thap4, Thbs1, Ticam1, Tifab, Timeless, Timp1, Tlr2, Tlr3, Tlr4, Tlr6, Tlr7, Tlr9, Tmbim6,
Tmem38a, Tmem38b, Tnf, Tnfaip3, Tnfrsf11a, Tnfsf4, Tns2, Tomm20, Tomm70a, Top1, Top2b, Tpr, Traf2, Trarg1, Trem2, Trex1, Trib3, Trim24, Trim41, Trim72, Trp53, Trpa1, Trpc1, Trpc3, Trpm2,
Trpm4, Trpv1, Trpv4, Tsc1, Tsc2, Tshr, Tspo, Tst, Tuba1a, Txn1, Tyk2, Tyr, Tyrobp, Ubr1, Ubr2, Uchl3, Ucn2, Ucp2, Ucp3, Ufl1, Umodl1, Uprt, Uqcrc1, Uros, Usf1,
Uso1, Vamp2, Vcam1, Vgf, Vim, Vps13c, Vps35, Vwa2, Wdtc1, Wnt1, Wnt10b, Xbp1, Xlr4a, Xlr4b, Ywhag, Zbed3, Zbtb7b, Zc3hav1, Zcchc3, Zdhhc5, Zdhhc7, Zfp106, Zfp354a, Zfp36l1, Zfp592

Exact source: GO:1901698
